Relations of Homo sapiens MACC1 in curated interaction databases, through Pathway Commons

MACC1 interacts with CDH1 (BioGRID) [PMID 25468996]; CFTR (IntAct) [PMID 26618866]; EPS15 (BioGRID) [PMID 33961781]; ESR1 (IntAct/BioGRID) [PMID 31527615]; FASLG (IntAct/BioGRID) [PMID 19807924]; FCHO2 (BioGRID) [PMID 33961781]; MARK2 (BioGRID) [PMID 33961781]; MARK3 (BioGRID) [PMID 33961781]; MIB2 (BioGRID) [PMID 33961781]; PRKN (BioGRID) [PMID 35256949]; YWHAE (BioGRID) [PMID 33961781].